# 3-deoxy-8-phosphooctulonate synthase activity

Organism: Arabidopsis thaliana
Source: Gene Ontology annotations
Aspect: molecular function
Evidence codes: IBA biological aspect of ancestor; IDA direct assay; IEA electronic annotation; ISS sequence or structural similarity

Catalysis of the reaction: D-arabinose 5-phosphate + H2O + phosphoenolpyruvate = 8-phospho-3-deoxy-D-manno-oct-2-ulosonate + 2 H+ + phosphate.

Genes annotated directly (2):
- AtkdsA1 (Aldolase-type TIM barrel family protein): enables, IDA PMID:12754267; IDA PMID:18503041; IEA; IBA
- ATKDSA2 (Aldolase superfamily protein): enables, IDA PMID:18503041; IEA; IBA; ISS PMID:12754267

Identifier: GO:0008676
Synonyms: 2-dehydro-3-deoxyphosphooctonate aldolase activity
Parent terms: is a transferase activity, transferring alkyl or aryl (other than methyl) groups
